Organism: Saccharomyces cerevisiae S288C
Source: Alliance of Genome Resources disease annotations
Evidence codes: IEA electronic annotation

Associated genes (9):
- VPS70 (putative zinc metalloprotease): marker via orthology, IEA based on TFRC (Hsa)
- PDX1 (Pdx1p): implicated via orthology, IEA based on PDHX (Hsa)
- RHO1 (Rho family GTPase RHO1): implicated via orthology, IEA based on Rhob (Rno)
- TYE7 (Tye7p): implicated via orthology, IEA based on SREBF2 (Hsa)
- POL30 (proliferating cell nuclear antigen): marker via orthology, IEA based on PCNA (Hsa)
- GLT1 (glutamate synthase (NADH)): implicated via orthology, IEA based on Dpyd (Rno)
- TRE2 (putative zinc metalloprotease): marker via orthology, IEA based on TFRC (Hsa)
- ADE12 (adenylosuccinate synthase): marker via orthology, IEA based on Adss1 (Rno), Adss2 (Rno)
- HMS1 (Hms1p): implicated via orthology, IEA based on SREBF2 (Hsa)

Further genes annotated to more specific terms (27):
CDC42, CEF1, CTS2, DUN1, EST2, MET12, MET13, MLH1, MSB3, MSB4, MSH2, MSH6, NOB1, PCM1, PGM1, PGM2, PHO8, RAD10, RAT1, SFH1, SNF5, SNU114, TOR1, TOR2, UBX4,
URA2, YNK1

Disease: sarcoma
A cell type cancer that has material basis in abnormally proliferating cells derives from embryonic mesoderm.
Identifier: DOID:1115
Synonyms: connective and soft tissue neoplasm; sarcomas; tumor of soft tissue and skeleton
Parent terms: is a cell type cancer; is a Connective and Soft Tissue Neoplasms
Child terms with annotated genes: bone sarcoma (12); leiomyosarcoma (2); germ cell and embryonal cancer (11); fibrosarcoma (1); Ewing sarcoma (2); muscle cancer (4); alveolar soft part sarcoma (1); synovial sarcoma (2); epithelioid sarcoma (2)
